# increased myocardial infarct size

Organism: Rattus norvegicus
Source: Rat Genome Database, Mammalian Phenotype annotations

increased size of necrotic area of the myocardium resulting from a sudden insufficiency of arterial or venous blood supply due to emboli, thrombi or mechanical factors

Genes whose perturbation gives this phenotype (1):
- Ubd (ubiquitin like modifier D): PMID:29438664

Identifier: MP:0003037
Synonyms: increased myocardium infarct size
Parent terms: is a increased susceptibility to myocardial ischemic injury
